nutrient reservoir activity
Rattus norvegicus, Gene Ontology annotations

Functions in the storage of nutritious substrates.

Identifier: GO:0045735
Parent terms: is a molecular_function
Aspect: molecular function
Evidence codes: ISO sequence orthology

Genes annotated directly (3):
- Csn1s1 (casein alpha s1): enables, ISO
- Csn2 (casein beta): enables, ISO
- Csn3 (casein kappa): enables, ISO
